Organism: Homo sapiens
Source: Harmonizome dataset GeneRIF Biological Term Annotations
Set type: biological term
Association: gene-biological term associations from literature-supported statements describing functions of genes
Measurement: association by literature curation

Genes (64):
AGER, AGTR1, ANK3, BAX, BMP15, BMP4, BMP7, CASK, CAV1, CCN2, CCN3, CDH1, CDH2, CRH, CTNNB1, DKK1, DLG1, ERP29, FGF12, FOS, FOXP3, FSTL1, GJA1, GJA3, GJA4,
GJA5, GJA8, GJB1, GJB2, GJC1, IGF1R, JUP, LMNA, MAPK1, MAPK14, MAPK3, MAPK7, MAPK8, MIR20A, MIR221, MIR222, NOS1, PAK1, PANX1, PANX3, PAX3, PDGFB, PKP2, POR, PRKCD,
PRKCE, PTGS2, RAC1, RIC1, SNAI1, SRC, TBX2, TFAP2A, TJP1, TNF, TUBB2A, UBQLN4, VAX1, VCL

Gene set: cx43
